Organism: Rattus norvegicus
Source: Gene Ontology annotations
Aspect: biological process
Evidence codes: IBA biological aspect of ancestor; IEA electronic annotation; ISO sequence orthology

Genes annotated directly (11):
- Sec61a1 (SEC61 translocon subunit alpha 1): involved in, IBA; IEA; ISO
- Sec61a2 (SEC61 translocon subunit alpha 2): involved in, IBA; IEA
- Sec61b (SEC61 translocon subunit beta): involved in, ISO
- Sec61g (Sec61 translocon subunit gamma): involved in, ISO
- Srp14 (signal recognition particle 14): involved in, IBA
- Srp14l1 (signal recognition particle 14 like 1): involved in, IBA
- Srp54a (signal recognition particle 54A): involved in, IBA; ISO
- Tram1 (translocation associated membrane protein 1): involved in, IEA; ISO
- Tram1l1 (translocation associated membrane protein 1-like 1): involved in, IEA
- Tram2 (translocation associated membrane protein 2): involved in, IEA
- Zfand2b (zinc finger AN1-type containing 2B): acts upstream of or within, ISO

GO term: SRP-dependent cotranslational protein targeting to membrane, translocation
The process during cotranslational membrane targeting wherein proteins move across a membrane. SRP and its receptor initiate the transfer of the nascent chain across the endoplasmic reticulum (ER) membrane; they then dissociate from the chain, which is transferred to a set of transmembrane proteins, collectively called the translocon. Once the nascent chain translocon complex is assembled, the elongating chain passes directly from the large ribosomal subunit into the centers of the translocon, a protein-lined channel within the membrane. The growing chain is never exposed to the cytosol and does not fold until it reaches the ER lumen.
Identifier: GO:0006616
Synonyms: SRP-dependent cotranslational membrane targeting, translocation; SRP-dependent cotranslational protein-membrane targeting, translocation; translocation during SRP-dependent cotranslational protein targeting to membrane
Parent terms: is a intracellular protein transmembrane transport; part of SRP-dependent cotranslational protein targeting to membrane
